Organism: Mus musculus
Source: Alliance of Genome Resources disease annotations
Evidence codes: IEA electronic annotation

Associated genes (3):
- Fut2 (fucosyltransferase 2): implicated via orthology, IEA based on FUT2 (Hsa)
- Fut2b (fucosyltransferase 2B): implicated via orthology, IEA based on FUT2 (Hsa)
- Tlr3 (toll-like receptor 3): marker via orthology, IEA based on TLR3 (Hsa)

Disease: critical COVID-19
A COVID-19 that is characterized by the criteria for acute respiratory distress syndrome (ARDS), sepsis, septic shock, or other conditions that would normally require the provision of life sustaining therapies such as mechanical ventilation (invasive or non-invasive) or vasopressor therapy.
Identifier: DOID:0081012
Synonyms: critical COVID19; critical SARS-CoV-2 infection
Parent terms: is a COVID-19
